Organism: Homo sapiens
Source: Harmonizome dataset Tabula Sapiens Gene-Cell Associations
Set type: cell type
Association: gene-cell type associations by differential expression of gene across cell types
Measurement: gene expression by RNA-seq

Genes (100):
DBH COLEC10 MAP3K7CL COLEC11 ANGPTL6 CBLN1 TGFB3 CCDC102B SSTR2 RGS5 PTP4A3 NFASC HEYL DRD1 GRIP2 LZTS1 ADAMTSL2 NRIP2 ADAMTS13 CCDC3 KLHL23 BGN TTN PRPS2 TPM1
ENO3 EMILIN1 HACD1 CCBE1 POPDC2 PTGER1 COXFA4L2 ENPEP SERPINI1 ACTA2 ISYNA1 FRZB CRHBP NREP PPP1R12B COL1A1 MYH11 KCNK17 CACNA2D2 MYOM1 HBA2 WFDC1 ZG16B CCL21 MYLK
KHK ATP1B2 HBA1 DHH EHHADH CLEC4M PYGM CACNA1C RELN FXYD2 AMY2B PTGES3L EEF1A2 AGMAT SLC8A1 ASB2 DACT3 RAB11FIP3 CYP2E1 CSTB GATM POPDC1 MYH7B LDB3 APOA1
LAPTM4B BAMBI GSTM3 SLC25A4 TMEM38A NOTCH3 TXNDC5 ROM1 CACNB2 APOC1 PBLD MMP15 MLLT11 NEBL CPS1 FILIP1 C8G CNFN RBPMS2 DOK4 KIF26B CRYZ AK4 MYL9 SEMA5B

Gene set: Liver-fibroblast
fibroblast from liver associated with CL_0000057 (Tabula Sapiens)
